TG(20:0/22:1(13Z)/22:1(13Z))
Homo sapiens, Harmonizome dataset HMDB Metabolites of Enzymes

Link: http://www.hmdb.ca/metabolites/HMDB45824
Set type: metabolite
Association: protein-metabolite associations by manual literature curation
Measurement: association by literature curation

Genes (34):
CPT2 LPL PNLIP SLC27A1 CETP APOB PNPLA3 MOGAT1 PNLIPRP1 LIPF APOE CPT1A APOA1 MOGAT2 CPT1B PLB1 MTTP LIPG APOA4 LIPA APOA5 APOC3 CD36 P4HB PNLIPRP2
CEL MGLL DGAT1 PNPLA4 DGAT2 CES1 MOGAT3 LIPE LIPC
